Common variable immunodeficiency phenotype due to IKAROS functional haploinsufficiency
Homo sapiens, Orphanet rare diseases and associated genes

A rare syndrome with combined immunodeficiency characterized by a variable clinical presentation ranging from asymptomatic individuals to potentially life-threatening, recurrent bacterial infections associated with progressive loss of serum immunoglobulins and B cells.

Identifier: ORPHA:317473
Parent terms: is a Rare immune disease with inflammatory bowel disease; is a Common variable immunodeficiency phenotype due to germinal monogenic mutation

Associated genes (1):
- IKZF1 (IKAROS family zinc finger 1): disease-causing germline mutation(s), PMID:21548011 PMID:26981933
